# naloxone

Organism: Homo sapiens
Source: DSigDB
Evidence: ChEMBL activity

Targets (2):
- OPRD1 (opioid receptor delta 1)
- OPRM1 (opioid receptor mu 1)
